detection of fungus (GO:0016046)
Mus musculus, miEAA, GO Annotations indirect mature

microRNAs (16):
- mmu-miR-1188-5p
- mmu-miR-323-5p
- mmu-miR-329-3p
- mmu-miR-342-3p
- mmu-miR-362-3p
- mmu-miR-466d-5p
- mmu-miR-466h-5p
- mmu-miR-466i-3p
- mmu-miR-466i-5p
- mmu-miR-466j
- mmu-miR-466k
- mmu-miR-466l-5p
- mmu-miR-466m-5p
- mmu-miR-466n-5p
- mmu-miR-669m-5p
- mmu-miR-698-3p
